Organism: Homo sapiens
Source: DisGeNET, all sources
Class: Finding

Score 0.1 to 0.3 (15):
DVL1 DVL3 FZD2 KCNJ8 KMT2A RAD21 SMARCA2 WNT5A SMC1A SMC3 ABCC9 STAG2 NIPBL SETD5 HDAC8

Disease: Curly eyelashes
UMLS: C2673670
